ZNF207 (zinc finger protein 207) (part 2 of 2)
Homo sapiens, TFLink, small- and large-scale evidence

Targets, continued:
MYL6B, MYLIP, MYLK3, MYNN, MYO15B, MYO18A, MYO19, MYO1B, MYO1C, MYO1D, MYO1E, MYO1F, MYO1G, MYO3B, MYO5A, MYO6, MYO9B, MYOZ3, MYPOP, MYSM1, MZB1, MZF1, MZT1, N4BP1, N4BP2,
N4BP2L1, N4BP2L2, N4BP3, NAA15, NAA20, NAA25, NAA30, NAA38, NAA40, NAA50, NAA80, NAB2, NABP2, NACA, NACC1, NADK, NADK2, NAE1, NAF1, NAGA, NAGLU, NAIF1, NANOS3, NAP1L4, NAPB,
NAPEPLD, NAPG, NAPRT, NARF, NARS2, NASP, NAT10, NAT14, NAV1, NAV2, NAXD, NBEAL1, NBEAL2, NBPF12, NBPF19, NBR1, NCAM1, NCAM2, NCAPD2, NCAPG2, NCAPH, NCAPH2, NCBP1, NCBP2, NCBP2AS2,
NCBP3, NCF4, NCK1, NCKAP5L, NCOA1, NCOA3, NCOA5, NCOA6, NCOA7, NCR2, NCSTN, NDC80, NDE1, NDFIP2, NDOR1, NDRG3, NDST2, NDUFA10, NDUFA11, NDUFA12, NDUFA13, NDUFA2, NDUFA3, NDUFA6, NDUFA8,
NDUFA9, NDUFAB1, NDUFAF1, NDUFAF3, NDUFAF4, NDUFAF5, NDUFAF6, NDUFAF7, NDUFAF8, NDUFB1, NDUFB10, NDUFB3, NDUFB5, NDUFB6, NDUFB7, NDUFB8, NDUFB9, NDUFC2, NDUFC2-KCTD14, NDUFS1, NDUFS3, NDUFS4, NDUFS6, NDUFS7, NDUFV1,
NDUFV2, NDUFV3, NECAB2, NECAP1, NECAP2, NECTIN1, NEDD1, NEDD4L, NEDD8, NEDD8-MDP1, NEDD9, NEIL2, NEK4, NEK5, NEK9, NELFA, NELFB, NELFE, NELL2, NEMP1, NEMP2, NES, NETO2, NEU1, NEURL2,
NEURL3, NEURL4, NEUROG2, NF2, NFAM1, NFATC1, NFATC3, NFATC4, NFE2, NFE2L1, NFE2L2, NFIA, NFKB2, NFKBIA, NFKBID, NFKBIE, NFKBIZ, NFS1, NFU1, NFX1, NFYA, NFYB, NFYC, NGLY1, NGRN,
NHERF1, NHLRC3, NHSL1, NIBAN1, NIBAN3, NICN1, NICOL1, NID1, NIF3L1, NIN, NINJ1, NIP7, NIPA2, NIPAL3, NIPBL, NIPSNAP1, NISCH, NIT1, NIT2, NKAP, NKAPD1, NKG7, NKIRAS1, NKIRAS2, NLE1,
NLRC5, NLRP3, NLRX1, NMD3, NME1, NME2, NME3, NME6, NMNAT1, NMRK1, NMT1, NMUR1, NOA1, NOB1, NOC3L, NOC4L, NOCT, NOD1, NOL10, NOL11, NOL12, NOL7, NOL8, NOLC1, NOM1,
NOP10, NOP16, NOP2, NOP53, NOP56, NOP58, NOPCHAP1, NOSIP, NOTCH1, NOTCH2NLA, NOX4, NOXA1, NOXO1, NPAT, NPC1, NPHP1, NPHP4, NPHS1, NPM1, NPM2, NPR1, NPRL2, NPRL3, NR0B1, NR1D1,
NR1H3, NR2C1, NR2C2, NR2C2AP, NR2F2, NR2F6, NR3C1, NR4A1, NR4A2, NR4A3, NR6A1, NRARP, NRAS, NRBF2, NRDC, NREP, NRF1, NRG2, NRXN1, NRXN2, NSA2, NSD2, NSD3, NSFL1C, NSL1,
NSMAF, NSMCE1, NSMCE2, NSMCE3, NSMCE4A, NSMF, NSUN2, NSUN6, NSUN7, NT5C, NT5C2, NT5DC1, NTHL1, NTN1, NTPCR, NTRK1, NTRK2, NUAK2, NUBP1, NUCB1, NUCB2, NUCLEOLIN, NUDCD1, NUDCD2, NUDCD3,
NUDT1, NUDT13, NUDT15, NUDT16, NUDT16L1, NUDT17, NUDT18, NUDT19, NUDT2, NUDT22, NUDT5, NUDT6, NUDT8, NUDT9, NUF2, NUFIP1, NUMA1, NUP107, NUP133, NUP153, NUP155, NUP160, NUP188, NUP205, NUP210,
NUP214, NUP37, NUP42, NUP43, NUP50, NUP54, NUP58, NUP62, NUP85, NUP88, NUP93, NUP98, NUS1, NUSAP1, NUTF2, NUTM1, NVL, NWD1, NXF1, NXN, NXPE3, NXT1, NXT2, NYAP1, OAS2,
OAS3, OASL, OAT, OAZ1, OAZ3, OBI1, OBSCN-AS1, OBSL1, OCEL1, OCIAD1, OCSTAMP, ODAD1, ODAD2, ODAD3, ODC1, ODR4, OGA, OGDH, OGDHL, OGFOD1, OGFOD3, OGFRL1, OGG1, OGT, OIP5,
OLA1, OLFM3, OLFML3, OMA1, OPA1, OPRL1, ORAI1, ORC2, ORC3, ORC4, ORC5, ORC6, ORMDL1, OSBPL1A, OSBPL7, OSBPL8, OSBPL9, OSCAR, OSCP1, OSER1, OSGEP, OSR2, OST4, OSTC, OSTF1,
OSTM1, OTUB1, OTUB2, OTUD3, OTUD4, OTUD6B, OTUD7B, OTULIN, OTULINL, OTX2, OVCA2, OXA1L, OXCT1, OXLD1, OXNAD1, OXSM, OXSR1, OXTR, P2RY11, P2RY8, P3H1, P3H4, P4HA1, P4HTM, PAAF1,
PAAT, PABIR1, PABPC1, PABPN1, PACS1, PACSIN2, PAF1, PAFAH1B1, PAFAH1B2, PAFAH2, PAGR1, PAH, PAICS, PAIP1, PAIP2, PAIP2B, PAK1, PAK1IP1, PAK4, PAK6, PALB2, PALD1, PAN2, PANK1, PANK2,
PANK3, PANK4, PANO1, PANX1, PAOX, PAPLN, PAPOLA, PAPOLG, PAPSS1, PAQR4, PAQR7, PARD6A, PARK7, PARL, PARN, PARP1, PARP10, PARP14, PARP15, PARP2, PARP3, PARP6, PARP9, PARPBP, PASK,
PATJ, PATL1, PATL2, PATZ1, PAX5, PAXBP1, PAXIP1, PBK, PBRM1, PBX3, PCBD2, PCBP1, PCBP2, PCBP4, PCCA, PCCB, PCDH12, PCDH9, PCDHGB3, PCED1B, PCF11, PCGF1, PCGF3, PCID2, PCIF1,
PCLAF, PCM1, PCMTD1, PCMTD2, PCNA, PCNP, PCNT, PCNX1, PCNX3, PCNX4, PCSK4, PCSK7, PCYOX1L, PCYT1A, PDAP1, PDCD1, PDCD10, PDCD11, PDCD2, PDCD2L, PDCD4, PDCD5, PDCD6, PDCD6IP, PDCD7,
PDCL, PDE4A, PDE4C, PDE5A, PDE6D, PDE7A, PDE8A, PDF, PDGFA, PDGFRB, PDHA1, PDHX, PDIA3, PDIA4, PDK1, PDK2, PDK3, PDLIM7, PDP1, PDS5A, PDS5B, PDSS1, PDSS2, PDXK, PDZD8,
PDZD9, PEA15, PEAK1, PEBP4, PEDS1, PEDS1-UBE2V1, PEF1, PELI1, PELP1, PEMT, PER1, PER2, PER3, PERP, PES1, PET117, PEX1, PEX10, PEX11A, PEX12, PEX13, PEX14, PEX2, PEX26, PEX3,
PEX39, PEX6, PEX7, PFAS, PFDN1, PFDN4, PFDN6, PFKFB1, PFKFB3, PFKL, PFN1, PFN2, PFN3, PFN4, PGAM1, PGAM5, PGAP2, PGAP3, PGAP4, PGBD2, PGBD3, PGBD4, PGD, PGGHG, PGGT1B,
PGLS, PGM2L1, PGP, PGRMC2, PGS1, PHACTR1, PHACTR4, PHB2, PHC1, PHC3, PHETA1, PHF1, PHF12, PHF13, PHF20, PHF20L1, PHF23, PHF3, PHF5A, PHF7, PHIP, PHKB, PHKG2, PHLDA1, PHLDA2,
PHLDA3, PHLDB2, PHLPP1, PHOSPHO2, PHPT1, PHRF1, PHTF1, PHTF2, PHYH, PHYKPL, PI4KA, PI4KB, PIAS2, PIAS3, PIAS4, PIBF1, PICALM, PIERCE1, PIEZO1, PIEZO2, PIF1, PIGB, PIGBOS1, PIGC, PIGG,
PIGL, PIGO, PIGP, PIGS, PIGT, PIGV, PIGW, PIGX, PIGZ, PIH1D1, PIH1D2, PIK3AP1, PIK3C2A, PIK3CA, PIK3CB, PIK3CD, PIK3R1, PIK3R2, PIK3R3, PIK3R4, PIK3R5, PIK3R6, PIKFYVE, PILRA, PIM2,
PIM3, PIMREG, PINLYP, PIP4K2A, PIP4K2B, PIP4K2C, PIP4P1, PIP4P2, PIPOX, PISD, PITPNA, PITPNC1, PITPNM1, PIWIL4, PJA2, PJVK, PKIA, PKIB, PKIG, PKM, PKMYT1, PKN2, PKN3, PKNOX1, PKNOX2,
PLA1A, PLA2G12A, PLA2G4B, PLA2G4C, PLAA, PLAAT4, PLAG1, PLAGL2, PLCB4, PLCD3, PLCG1, PLCG2, PLCH1, PLCL1, PLCXD1, PLD3, PLD6, PLEC, PLEKHA1, PLEKHA2, PLEKHA5, PLEKHA8, PLEKHB2, PLEKHF2, PLEKHG2,
PLEKHG3, PLEKHH1, PLEKHH3, PLEKHJ1, PLEKHM3, PLEKHN1, PLGRKT, PLIN3, PLK3, PLK4, PLLP, PLOD1, PLOD3, PLPBP, PLPP5, PLRG1, PLS1, PLSCR3, PLXDC2, PLXNB2, PLXNC1, PM20D2, PMAIP1, PMEL, PMF1,
PML, PMM2, PMPCA, PMPCB, PMS1, PMS2, PMVK, PNISR, PNKD, PNN, PNO1, PNPLA4, PNPLA7, PNPLA8, PNPT1, PNRC1, PNRC2, POC1A, POC1B, POC1B-GALNT4, POFUT1, POFUT3, POFUT4, POGK, POGLUT1,
POGLUT2, POGLUT3, POGZ, POLA1, POLD1, POLD3, POLD4, POLDIP2, POLDIP3, POLE3, POLE4, POLG, POLG2, POLI, POLL, POLN, POLR1A, POLR1B, POLR1C, POLR1D, POLR1F, POLR1G, POLR2A, POLR2C, POLR2D,
POLR2I, POLR2K, POLR2L, POLR3A, POLR3B, POLR3C, POLR3D, POLR3E, POLR3F, POLR3GL, POLR3H, POLR3K, POLRMT, POM121, POM121L2, POMK, POMP, POMT1, POMT2, PON2, POP5, POP7, POR, PORCN, POU2F1,
POU6F1, PPA1, PPA2, PPAN, PPARA, PPARD, PPARGC1B, PPAT, PPCS, PPFIA1, PPFIA3, PPFIA4, PPFIBP1, PPFIBP2, PPIA, PPIB, PPID, PPIF, PPIG, PPIH, PPIL2, PPIL3, PPIL4, PPIL6, PPIP5K2,
PPM1B, PPM1F, PPM1G, PPM1J, PPM1K, PPM1M, PPOX, PPP1CB, PPP1R11, PPP1R12A, PPP1R12B, PPP1R12C, PPP1R13B, PPP1R13L, PPP1R14A, PPP1R14B, PPP1R15B, PPP1R16A, PPP1R16B, PPP1R18, PPP1R35, PPP1R3B, PPP1R3D, PPP1R3G, PPP1R7,
PPP1R8, PPP1R9B, PPP2CA, PPP2R1A, PPP2R2D, PPP2R3B, PPP2R3C, PPP2R5A, PPP2R5B, PPP2R5E, PPP3CA, PPP3CC, PPP4R1, PPP4R2, PPP4R3A, PPP4R3B, PPP5C, PPP5D1P, PPP6R1, PPP6R2, PPRC1, PPTC7, PPWD1, PQBP1, PRADC1,
PRCC, PRDM1, PRDM10, PRDM14, PRDM15, PRDX2, PRDX5, PRDX6, PREB, PRELID1, PRELID3A, PRELID3B, PRELP, PREP, PREPL, PREX1, PRICKLE1, PRICKLE2, PRICKLE3, PRIM1, PRIMA1, PRIMPOL, PRKAA1, PRKAB1, PRKAB2,
PRKACA, PRKACB, PRKAG1, PRKAR1A, PRKAR2A, PRKCE, PRKCH, PRKCI, PRKCQ, PRKCSH, PRKDC, PRKRA, PRLHR, PRMT2IP, PRMT3, PRMT5, PRMT6, PRMT7, PRMT9, PRND, PROCA1, PROKR1, PROSER1, PROSER3, PRP4K,
PRPF18, PRPF19, PRPF31, PRPF38B, PRPF40A, PRPF40B, PRPF6, PRPF8, PRPSAP1, PRR12, PRR14, PRR14L, PRR3, PRR7, PRRC1, PRRC2A, PRRC2B, PRRC2C, PRRG2, PRRG4, PRRT1, PRRT3, PRRT4, PRSS35, PRSS8,
PRUNE1, PRXL2B, PSCA, PSEN1, PSENEN, PSIP1, PSKH1, PSMA1, PSMA2, PSMA3, PSMA4, PSMA5, PSMA6, PSMA7, PSMA8, PSMB1, PSMB10, PSMB2, PSMB3, PSMB5, PSMB6, PSMB7, PSMB8, PSMB9, PSMC1,
PSMC2, PSMC3IP, PSMC4, PSMC5, PSMD1, PSMD11, PSMD12, PSMD13, PSMD14, PSMD3, PSMD4, PSMD7, PSMD8, PSMD9, PSME2, PSME3, PSME3IP1, PSME4, PSMF1, PSMG1, PSMG3, PSTK, PTAR1, PTBP1, PTBP2,
PTCD1, PTCD2, PTCD3, PTDSS1, PTDSS2, PTEN, PTGES2, PTGES3, PTGES3L, PTGIR, PTGIS, PTGR2, PTGR3, PTK2, PTMA, PTOV1, PTP4A2, PTPA, PTPMT1, PTPN1, PTPN13, PTPN18, PTPN22, PTPN23, PTPN6,
PTPN9, PTPRG, PTPRU, PTRH2, PTRHD1, PTS, PUDP, PUM2, PUM3, PURA, PURB, PUS1, PUS7, PUS7L, PUSL1, PWP1, PWWP2A, PWWP3A, PXDN, PXK, PXMP4, PXT1, PYCR1, PYGB, PYROXD1,
PYURF, PYY, QARS1, QKI, QNG1, QPCTL, QRICH1, QRSL1, QSER1, QSOX1, QTGAL, QTRT1, R3HCC1, R3HCC1L, R3HDM2, RAB10, RAB11FIP1, RAB11FIP2, RAB11FIP3, RAB12, RAB13, RAB18, RAB1B, RAB21, RAB22A,
RAB23, RAB27A, RAB28, RAB29, RAB30, RAB33A, RAB33B, RAB34, RAB35, RAB38, RAB3D, RAB3GAP1, RAB3IL1, RAB40C, RAB43, RAB4A, RAB4B, RAB5A, RAB5C, RAB5IF, RAB8A, RABAC1, RABEPK, RABGAP1L, RABGGTA,
RABGGTB, RABIF, RABL2B, RABL3, RABL6, RAC2, RACK1, RAD17, RAD21, RAD23A, RAD23B, RAD50, RAD51, RAD51B, RAD51C, RAD51D, RAD52, RAD54B, RAD54L, RAD9A, RAD9B, RAF1, RAG1, RALA, RALBP1,
RALGAPA1, RALGAPB, RALGDS, RALY, RAMAC, RAMP1, RAN, RANBP10, RANBP2, RANBP3, RANBP9, RANGAP1, RANGRF, RAP1B, RAP1GAP, RAP2A, RAP2B, RAPGEF2, RAPGEF6, RARS1, RARS2, RASA1, RASAL2, RASD2, RASGRP2,
RASL11B, RASSF4, RASSF5, RB1, RBAK, RBAK-RBAKDN, RBBP5, RBBP6, RBBP7, RBBP8, RBBP9, RBFA, RBIS, RBL1, RBM10, RBM12, RBM12B, RBM14, RBM15, RBM15B, RBM17, RBM18, RBM19, RBM22, RBM25,
RBM26, RBM27, RBM28, RBM33, RBM34, RBM38, RBM39, RBM4, RBM45, RBM48, RBM4B, RBM6, RBM8A, RBMX, RBMX2, RBPJ, RBPMS2, RBSN, RBX1, RC3H1, RC3H2, RCAN1, RCBTB1, RCC2, RCCD1,
RCE1, RCHY1, RCL1, RCN1, RCOR1, RCOR3, RCSD1, RDH10, RDH14, RECQL4, REEP3, REEP4, REEP6, REL, RELA, RELB, RELCH, RELL2, RELT, REPIN1, RER1, RESF1, RETSAT, REV1, REV3L,
REX1BD, REXO1, REXO2, REXO4, RFC1, RFC2, RFC3, RFC4, RFESD, RFFL, RFK, RFT1, RFTN1, RFWD3, RFX1, RFX3, RFX5, RFXANK, RFXAP, RGL1, RGL2, RGS1, RGS10, RGS12, RGS14,
RGS5, RGS6, RGS9, RGS9BP, RHBDD1, RHBDD3, RHBDF1, RHBDF2, RHCE, RHEB, RHEX, RHNO1, RHOF, RHOG, RHOT1, RHOT2, RHOV, RIBC1, RIBC2, RIC1, RIC8A, RIC8B, RICTOR, RIF1, RIGI,
RILPL2, RIMOC1, RIN1, RIN3, RING1, RINL, RINT1, RIOK1, RIOK2, RIOK3, RIOX1, RIPK2, RIT1, RITA1, RLF, RMC1, RMDN1, RMI1, RMND1, RMND5B, RMP64, RNASE11, RNASE4, RNASEH1, RNASEH2A,
RNASEH2B, RNASEK, RNASEK-C17orf49, RNASET2, RND1, RND2, RNF103, RNF115, RNF121, RNF126, RNF13, RNF135, RNF138, RNF141, RNF149, RNF151, RNF166, RNF167, RNF168, RNF169, RNF170, RNF181, RNF187, RNF19A, RNF2,
RNF20, RNF207, RNF208, RNF213, RNF214, RNF215, RNF220, RNF227, RNF31, RNF32, RNF34, RNF38, RNF4, RNF40, RNF41, RNF44, RNF6, RNF7, RNFT1, RNFT2, RNH1, RNPEP, RNPEPL1, RNPS1, RO60,
ROBO1, ROM1, ROR1, RPA2, RPAIN, RPAP2, RPAP3, RPE, RPEL1, RPF1, RPF2, RPGR, RPGRIP1L, RPIA, RPL10A, RPL11, RPL12, RPL13, RPL13A, RPL14, RPL15, RPL17, RPL17-C18orf32, RPL18, RPL18A,
RPL19, RPL21, RPL22, RPL22L1, RPL23, RPL23A, RPL24, RPL26, RPL26L1, RPL27, RPL27A, RPL29, RPL3, RPL31, RPL32, RPL34, RPL35, RPL35A, RPL36, RPL36A, RPL36A-HNRNPH2, RPL36AL, RPL37, RPL37A, RPL38,
RPL39, RPL3L, RPL41, RPL5, RPL6, RPL7A, RPL7L1, RPL8, RPL9, RPLP0, RPLP1, RPLP2, RPN1, RPP14, RPP21, RPP38, RPRD1A, RPRD1B, RPS10, RPS10-NUDT3, RPS12, RPS13, RPS14, RPS15, RPS15A,
RPS16, RPS17, RPS18, RPS19, RPS19BP1, RPS2, RPS20, RPS21, RPS23, RPS24, RPS25, RPS26, RPS27, RPS27L, RPS29, RPS3, RPS3A, RPS4X, RPS5, RPS6, RPS6KA4, RPS6KA5, RPS6KB2, RPS6KC1, RPS7,
RPS8, RPS9, RPSA, RPTOR, RPUSD1, RPUSD2, RRAGA, RRAGD, RRAS, RRBP1, RRM2, RRM2B, RRP1, RRP12, RRP15, RRP1B, RRP36, RRP7A, RRP8, RRP9, RRS1, RSAD1, RSAD2, RSBN1, RSBN1L,
RSL1D1, RSL24D1, RSPH1, RSPH6A, RSPRY1, RSRC1, RSRC2, RSRP1, RSU1, RTCB, RTEL1, RTEL1-TNFRSF6B, RTL10, RTN1, RTN2, RTN4IP1, RTRAF, RTTN, RUBCN, RUFY1, RUFY3, RUNDC1, RUNX3, RUSF1, RUVBL2,
RWDD1, RWDD2A, RWDD2B, RWDD3, RXFP4, RYBP, RYK, S100A2, S100A3, S100A4, S100PBP, SAAL1, SAC3D1, SACK1D, SACK1G, SACM1L, SAE1, SALL1, SALL4, SAMD10, SAMD15, SAMD3, SAMD4A, SAMD4B, SAMD9,
SANBR, SAP130, SAP18, SAP30L, SAPCD2, SAR1B, SARAF, SARS1, SARS2, SART1, SART3, SASH3, SASS6, SAT2, SAV1, SAXO6, SAYSD1, SBDS, SBNO1, SBNO2, SBSPON, SC5D, SCAF1, SCAF11, SCAF4,
SCAF8, SCAI, SCAMP1, SCAMP2, SCAMP3, SCAMP4, SCAMP5, SCAND1, SCCPDH, SCFD1, SCG3, SCGB2B2, SCIMP, SCLT1, SCLY, SCNM1, SCNN1A, SCO2, SCRIB, SCRN1, SCRN2, SCRN3, SCT, SCYL1, SCYL3,
SDAD1, SDCCAG8, SDE2, SDF2, SDF2L1, SDF4, SDHA, SDHAF1, SDHAF2, SDHD, SDSL, SEC13, SEC16A, SEC22B, SEC22C, SEC23B, SEC23IP, SEC24A, SEC24B, SEC24C, SEC31A, SEC61A1, SEC61A2, SEC61B, SEC62,
SECISBP2, SECISBP2L, SELENOF, SELENOH, SELENOS, SELENOV, SELENOW, SELPLG, SEMA4A, SEMA4C, SEMA6A, SEMA6C, SENP1, SENP3, SENP3-EIF4A1, SEPHS1, SEPSECS, SEPTIN1, SEPTIN11, SEPTIN2, SEPTIN7, SERAC1, SERBP1, SERF2, SERGEF,
SERINC1, SERINC3, SERINC5, SERP1, SERP2, SERPINB8, SERPINB9, SERPINF1, SERPING1, SERPINH1, SERPINI1, SERTAD1, SERTAD2, SERTAD3, SESN1, SESN2, SET, SETBP1, SETD1A, SETD1B, SETD2, SETD5, SETD6, SETD9, SETDB2,
SETMAR, SETX, SEZ6L2, SF3A1, SF3A2, SF3A3, SF3B1, SF3B3, SF3B5, SF3B6, SFI1, SFMBT1, SFMBT2, SFR1, SFRP2, SFSWAP, SFT2D1, SFT2D2, SFT2D3, SFTA2, SFXN2, SFXN4, SGF29, SGK3, SGMS1,
SGMS2, SGO2, SGPL1, SGPP1, SGPP2, SGSM2, SGTA, SGTB, SH2B1, SH2B3, SH2D2A, SH2D3A, SH2D3C, SH2D6, SH2D7, SH3BGR, SH3BGRL3, SH3BP1, SH3BP5L, SH3GLB1, SH3RF1, SH3RF2, SH3RF3, SHARPIN, SHBG,
SHC1, SHF, SHFL, SHISA5, SHISA8, SHMT1, SHOC2, SHPK, SHROOM2, SHROOM3, SIAH1, SIDT2, SIGMAR1, SIK3, SIKE1, SIL1, SIN3A, SIPA1, SIPA1L1, SIPA1L3, SIRAL2, SIRT2, SIRT3, SIRT4, SIRT6,
SIX5, SKA1, SKAP1, SKIC2, SKIC8, SKIDA1, SKIL, SKP2, SLAIN2, SLAMF1, SLAMF7, SLBP, SLC10A7, SLC12A2, SLC12A5, SLC12A6, SLC12A8, SLC14A2, SLC15A3, SLC15A4, SLC16A1, SLC16A10, SLC16A13, SLC16A3, SLC16A6,
SLC17A5, SLC19A2, SLC1A2, SLC20A1, SLC22A4, SLC24A1, SLC25A1, SLC25A10, SLC25A12, SLC25A14, SLC25A15, SLC25A17, SLC25A19, SLC25A20, SLC25A21, SLC25A25, SLC25A28, SLC25A29, SLC25A30, SLC25A32, SLC25A33, SLC25A35, SLC25A36, SLC25A37, SLC25A38,
SLC25A39, SLC25A4, SLC25A40, SLC25A42, SLC25A44, SLC25A46, SLC25A5, SLC25A51, SLC25A53, SLC25A6, SLC26A2, SLC26A6, SLC27A4, SLC27A5, SLC29A1, SLC29A2, SLC29A3, SLC2A1, SLC2A4, SLC2A8, SLC30A1, SLC30A6, SLC30A7, SLC33A1, SLC33A2,
SLC35A3, SLC35A4, SLC35A5, SLC35B1, SLC35B2, SLC35B3, SLC35B4, SLC35D1, SLC35E1, SLC35E3, SLC35E4, SLC35F6, SLC35G1, SLC35G6, SLC36A4, SLC37A2, SLC38A1, SLC38A10, SLC38A2, SLC38A6, SLC39A1, SLC39A11, SLC39A13, SLC39A14, SLC39A3,
SLC39A6, SLC39A7, SLC3A2, SLC41A2, SLC43A2, SLC44A1, SLC44A2, SLC49A4, SLC4A11, SLC4A1AP, SLC4A7, SLC4A8, SLC50A1, SLC60A2, SLC66A2, SLC68A1, SLC6A6, SLC71A1, SLC71A3P, SLC75A1, SLC7A1, SLC7A11, SLC7A2, SLC7A6, SLC7A6OS,
SLC7A7, SLC8B1, SLC9A1, SLC9A7, SLC9A8, SLC9B1, SLC9D1, SLCO2A1, SLCO3A1, SLCO4A1, SLF2, SLFN11, SLFN12, SLFN13, SLFN5, SLIRP, SLIRP-OT1, SLTM, SLX4, SLX4IP, SMAD2, SMAD3, SMAD5, SMAD6, SMAD7,
SMAP1, SMARCA2, SMARCA4, SMARCAD1, SMARCAL1, SMARCB1, SMARCC1, SMARCC2, SMC1B, SMC2, SMC3, SMC5, SMCHD1, SMCO4, SMCR8, SMDT1, SMG5, SMG7, SMG9, SMIM1, SMIM10L1, SMIM12, SMIM13, SMIM14, SMIM15,
SMIM26, SMIM30, SMIM8, SMNDC1, SMO, SMPD1, SMPD2, SMU1, SMYD2, SMYD5, SNAP23, SNAP29, SNAPC1, SNAPC2, SNAPC3, SNAPC4, SNAPC5, SNCA, SND1, SNF8, SNIP1, SNRNP200, SNRNP25, SNRNP35, SNRNP40,
SNRNP70, SNRPA1, SNRPB, SNRPB2, SNRPC, SNRPD1, SNRPD3, SNRPE, SNRPG, SNRPN, SNTB2, SNTG1, SNU13, SNUPN, SNURF, SNX1, SNX10, SNX11, SNX13, SNX14, SNX15, SNX16, SNX17, SNX18, SNX19,
SNX22, SNX27, SNX3, SNX30, SNX32, SNX33, SNX4, SNX5, SNX6, SNX8, SOAT1, SOCS3, SOCS4, SOCS5, SOD1, SOD2, SON, SORBS1, SORL1, SOS1, SOWAHD, SOX11, SOX12, SOX13, SOX2,
SOX6, SP1, SP110, SP140, SP2, SP3, SP4, SPACA9, SPAG1, SPAG4, SPAG5, SPAG7, SPAG8, SPAG9, SPATA1, SPATA17, SPATA2, SPATA20, SPATA2L, SPATA32, SPATC1, SPATC1L, SPATS2, SPCS2, SPCS3,
SPECC1L, SPEF1, SPEN, SPESP1, SPG11, SPG21, SPHK2, SPI1, SPIN3, SPINT2, SPIRE2, SPN, SPNS1, SPNS2, SPOCD1, SPOP, SPOUT1, SPPL2A, SPR, SPRED1, SPRED2, SPRED3, SPRING, SPRY1, SPRY2,
SPRYD3, SPRYD4, SPRYD7, SPSB2, SPTAN1, SPTBN1, SPTBN4, SPTLC1, SPTSSA, SPTY2D1, SPX, SQLE, SQSTM1, SRA1, SRC, SRCAP, SRD5A1, SRD5A3, SREBF1, SREK1IP1, SRF, SRFBP1, SRGAP1, SRGAP3, SRGN,
SRM, SRP14, SRP19, SRP68, SRP72, SRP9, SRPRA, SRRD, SRRM2, SRRM5, SRRT, SRSF1, SRSF11, SRSF2, SRSF3, SRSF4, SRSF5, SRSF6, SRSF7, SRSF9, SRXN1, SS18, SS18L1, SS18L2, SSB,
SSBP1, SSBP2, SSBP4, SSH1, SSH2, SSNA1, SSR2, SSTR2, SSU72, ST13, ST20, ST3GAL1, ST3GAL2, ST3GAL3, ST6GAL1, ST6GAL2, ST6GALNAC4, ST7L, ST8SIA4, STAG1, STAG2, STAM2, STAMBP, STAP2, STARD10,
STARD3, STARD3NL, STARD4, STARD5, STARD6, STARD7, STARD9, STAT1, STAT2, STAT3, STAT5A, STAT5B, STAT6, STAU2, STEAP1, STEAP3, STIL, STIM1, STIM2, STIMATE, STIMATE-MUSTN1, STK10, STK11IP, STK16, STK17B,
STK3, STK33, STK35, STK36, STK38L, STK4, STK40, STKLD1, STMN3, STMP1, STOML2, STPG2, STRA6, STRADA, STRAP, STRIP2, STRN, STT3B, STUB1, STX10, STX11, STX16, STX16-NPEPL1, STX18, STX4,
STX5, STX7, STXBP3, STXBP5, SUCLA2, SUCLG2, SUDS3, SUFU, SUGCT, SUGP1, SUGP2, SUGT1, SULT1C4, SULT6B1, SUMF1, SUMF2, SUMO1, SUMO2, SUPT16H, SUPT3H, SUPT4H1, SUPT5H, SUPT6H, SUPT7L, SUPV3L1,
SURF4, SURF6, SUSD6, SUV39H2, SVIP, SWAP70, SWI5, SWSAP1, SWT1, SYAP1, SYCE2, SYCE3, SYCP2, SYDE2, SYF2, SYK, SYMPK, SYN1, SYNCRIP, SYNE1, SYNE2, SYNGAP1, SYNGR4, SYNJ1, SYNPO2,
SYNRG, SYP, SYPL1, SYS1-DBNDD2, SYT10, SYT11, SYT17, SYT7, SYTL1, SYTL3, SYVN1, SZRD1, SZT2, TAB1, TAB2, TACC3, TACO1, TACSTD2, TADA1, TADA2B, TAF1, TAF10, TAF11, TAF12, TAF13,
TAF15, TAF1A, TAF1B, TAF1C, TAF1D, TAF2, TAF3, TAF4, TAF5, TAF5L, TAF6, TAF7, TAF8, TAF9B, TAFAZZIN, TAGLN2, TALDO1, TAMM41, TANGO6, TANK, TAOK1, TAP1, TAP2, TAPBPL, TARBP1,
TARBP2, TARS1, TARS2, TAS2R14, TASOR, TASOR2, TATDN1, TATDN3, TAX1BP3, TBC1D10A, TBC1D10C, TBC1D13, TBC1D14, TBC1D16, TBC1D17, TBC1D2, TBC1D22A, TBC1D23, TBC1D24, TBC1D32, TBC1D4, TBC1D7, TBC1D8, TBCB, TBCC,
TBCD, TBCE, TBCEL, TBK1, TBKBP1, TBL1X, TBL2, TBL3, TBP, TBPL1, TBX6, TBXAS1, TCAF1, TCAIM, TCEANC2, TCF12, TCF19, TCF25, TCF3, TCF4, TCF7, TCHP, TCIRG1, TCN2, TCOF1,
TCP1, TCP11L1, TCTN2, TCTN3, TDG, TDP1, TDP2, TDRD3, TDRD7, TEAD2, TEC, TECPR1, TECPR2, TEDC1, TEDC2, TEFM, TEKT3, TELO2, TEN1, TENT4A, TENT4B, TENT5A, TEP1, TEPSIN, TERF1,
TERF2, TERF2IP, TERT, TES, TESC, TESK1, TESMIN, TESPA1, TET1, TET2, TET3, TEX10, TEX14, TEX2, TEX22, TEX261, TEX30, TEX38, TFAM, TFAP2A, TFAP4, TFB1M, TFB2M, TFCP2, TFDP2,
TFE3, TFIP11, TFPT, TFRC, TGDS, TGFBRAP1, TGIF1, TGIF2, TGIF2-RAB5IF, TGM2, TGS1, THADA, THAP1, THAP11, THAP12, THAP2, THAP4, THAP5, THAP7, THAP8, THAP9, THBS3, THBS4, THEM4, THEM6,
THG1L, THNSL1, THOC1, THOC2, THOC6, THOC7, THOP1, THRAP3, THSD8, THTPA, THUMPD3, THYN1, TIA1, TIAL1, TIAM2, TICAM1, TICAM2, TIFA, TIGD1, TIGD2, TIGD3, TIGD4, TIGD5, TIGD6, TIGD7,
TIMCC, TIMELESS, TIMM10, TIMM10B, TIMM13, TIMM17A, TIMM17B, TIMM21, TIMM22, TIMM29, TIMM44, TIMM8B, TIMM9, TIMMDC1, TIMP1, TIMP4, TINF2, TIPE2, TIPIN, TIPRL, TJP2, TJP3, TK1, TK2, TKFC,
TLCD1, TLCD2, TLCD3A, TLE1, TLE4, TLE6, TLK1, TLN1, TLN2, TLNRD1, TLR5, TM2D1, TM2D2, TM2D3, TM7SF2, TM7SF3, TM9SF1, TM9SF4, TMA16, TMA7, TMBIM1, TMBIM4, TMBIM6, TMC6, TMCC1,
TMCO1, TMCO4, TMED1, TMED10, TMED2, TMED5, TMED7, TMED8, TMED9, TMEFF1, TMEM102, TMEM106B, TMEM106C, TMEM109, TMEM11, TMEM115, TMEM116, TMEM117, TMEM120A, TMEM126A, TMEM126B, TMEM127, TMEM128, TMEM131, TMEM134,
TMEM135, TMEM138, TMEM140, TMEM147, TMEM14A, TMEM14B, TMEM14C, TMEM151A, TMEM161A, TMEM165, TMEM167A, TMEM168, TMEM170A, TMEM170B, TMEM175, TMEM179B, TMEM181, TMEM182, TMEM183A, TMEM186, TMEM187, TMEM198, TMEM200A, TMEM200B, TMEM203,
TMEM205, TMEM208, TMEM214, TMEM222, TMEM223, TMEM230, TMEM232, TMEM234, TMEM237, TMEM238, TMEM242, TMEM245, TMEM248, TMEM25, TMEM250, TMEM258, TMEM259, TMEM263, TMEM266, TMEM267, TMEM268, TMEM273, TMEM33, TMEM35B, TMEM39A,
TMEM41A, TMEM41B, TMEM42, TMEM43, TMEM45A, TMEM50A, TMEM50B, TMEM59, TMEM60, TMEM68, TMEM69, TMEM79, TMEM87A, TMEM8B, TMEM9, TMEM92, TMEM97, TMF1, TMOD3, TMPO, TMPPE, TMPRSS3, TMSB10, TMSB4X, TMTC2,
TMTC3, TMUB1, TMUB2, TMX1, TMX2, TMX3, TNF, TNFAIP1, TNFAIP2, TNFAIP3, TNFAIP8, TNFRSF10A, TNFRSF10B, TNFRSF12A, TNFRSF13C, TNFRSF14, TNFRSF17, TNFRSF1A, TNFRSF1B, TNFRSF8, TNFSF12, TNFSF13, TNFSF9, TNIK, TNIP1,
TNIP2, TNKS, TNKS2, TNNC1, TNNI3, TNNT1, TNPO1, TNPO2, TNPO3, TNRC6B, TNRC6C, TNS2, TNS3, TOB2, TOGARAM1, TOLLIP, TOM1L2, TOMM20, TOMM20L, TOMM22, TOMM34, TOMM40, TOMM40L, TOMM5, TOMM6,
TOMM7, TOMM70, TONSL, TOP2B, TOP3A, TOP3B, TOPBP1, TOPORS, TOR1A, TOR1AIP2, TOR1B, TOR2A, TOR4A, TP53, TP53BP2, TP53I11, TP53I13, TP53INP2, TPCN1, TPCN2, TPD52L2, TPGS1, TPGS2, TPP2, TPR,
TPRA1, TPRG1L, TPRKB, TPRN, TPST1, TPT1, TRA2A, TRABD, TRADD, TRAF1, TRAF3IP3, TRAF4, TRAF5, TRAF6, TRAF7, TRAFD1, TRAIP, TRAJ27, TRAJ28, TRAJ31, TRAJ32, TRAJ33, TRAJ34, TRAJ35, TRAJ44,
TRAJ45, TRAJ46, TRAJ47, TRAJ48, TRAJ49, TRAJ50, TRAJ52, TRAJ6, TRAJ7, TRAJ9, TRAK1, TRAK2, TRAM1, TRAM1L1, TRAM2, TRAP1, TRAPPC10, TRAPPC12, TRAPPC14, TRAPPC2, TRAPPC2B, TRAPPC2L, TRAPPC3, TRAPPC4, TRAPPC5,
TRAPPC6A, TRAPPC6B, TRAPPC9, TRAV36DV7, TRBC2, TRBJ2-1, TRBJ2-2, TRBJ2-2P, TRBJ2-3, TRBJ2-4, TRBJ2-5, TRBJ2-6, TRBJ2-7, TRDMT1, TREM1, TRERF1, TREX1, TRGV2, TRIAP1, TRIB1, TRIM11, TRIM14, TRIM22, TRIM24, TRIM25,
TRIM26, TRIM28, TRIM3, TRIM33, TRIM35, TRIM38, TRIM39, TRIM4, TRIM41, TRIM44, TRIM46, TRIM52, TRIM56, TRIM59, TRIM62, TRIM65, TRIM66, TRIM69, TRIM7, TRIO, TRIOBP, TRIP10, TRIP13, TRIP4, TRIT1,
TRMO, TRMT1, TRMT11, TRMT112, TRMT13, TRMT1L, TRMT2A, TRMT2B, TRMT5, TRMT6, TRMT61A, TRMT61B, TRNAU1AP, TRNT1, TRPC4AP, TRPM7, TRPT1, TRPV2, TRPV3, TRUB1, TRUB2, TSC1, TSC22D1, TSC22D2, TSC22D4,
TSEN15, TSEN2, TSEN34, TSEN54, TSFM, TSG101, TSGA10, TSHZ1, TSHZ2, TSLIG2, TSLIG3A, TSLIG3B, TSN, TSNARE1, TSNAX, TSNAX-DISC1, TSPAN10, TSPAN11, TSPAN14, TSPAN33, TSPAN4, TSPAN9, TSPO, TSPOAP1, TSPYL2,
TSR2, TSR3, TSSC4, TSSK6, TSTD1, TSTD2, TSTD3P, TTC14, TTC16, TTC17, TTC21A, TTC21B, TTC22, TTC3, TTC31, TTC32, TTC33, TTC39B, TTC4, TTC5, TTC7A, TTC7B, TTC9, TTC9C, TTF2,
TTI1, TTI2, TTL, TTLL1, TTLL10, TTLL11, TTLL12, TTLL4, TUBA1B, TUBA4A, TUBA4B, TUBB, TUBB2A, TUBB4B, TUBB6, TUBE1, TUBG1, TUBG2, TUBGCP3, TUBGCP5, TUBGCP6, TUFM, TULP2, TULP3, TUSC2,
TUT4, TUT7, TWF1, TWF2, TWNK, TXLNG, TXN2, TXNDC11, TXNDC12, TXNDC15, TXNDC16, TXNDC17, TXNIP, TXNL4A, TXNRD1, TXNRD2, TYK2, TYMP, TYROBP, TYSND1, TYW3, TYW5, U2AF2, UAP1L1, UBA52,
UBA7, UBAC2, UBALD1, UBALD2, UBAP1, UBAP2, UBAP2L, UBB, UBC, UBE2B, UBE2D3, UBE2D4, UBE2E1, UBE2F, UBE2F-SCLY, UBE2G1, UBE2J1, UBE2J2, UBE2K, UBE2L3, UBE2M, UBE2Q1, UBE2Q2, UBE2R2, UBE2S,
UBE2V2, UBE2W, UBE2Z, UBE3A, UBE3B, UBE3C, UBE3D, UBE4A, UBE4B, UBFD1, UBIAD1, UBL4A, UBL5, UBL7, UBLCP1, UBQLN1, UBQLN4, UBR1, UBR2, UBR4, UBTD1, UBXN1, UBXN2A, UBXN2B, UBXN4,
UBXN6, UBXN7, UCHL1, UCHL3, UCK1, UCKL1, UCP2, UEVLD, UFC1, UFD1, UFL1, UFSP1, UFSP2, UGCG, UGGT1, UGGT2, UGP2, UHRF2, ULK3, ULK4, UMAD1, UMODL1, UMPS, UNC13D, UNC50,
UNC5C, UNK, UPF1, UPF2, UPF3A, UPK2, UPP1, UQCC1, UQCC2, UQCC4, UQCC5, UQCC6, UQCR10, UQCR11, UQCRC1, UQCRC2, UQCRH, UQCRQ, URB2, URGCP, URM1, UROD, UROS, USE1, USF1,
USF2, USF3, USHBP1, USO1, USP1, USP11, USP12, USP13, USP15, USP19, USP21, USP22, USP24, USP3, USP30, USP32, USP33, USP34, USP35, USP36, USP37, USP39, USP4, USP40, USP42,
USP44, USP45, USP48, USP49, USP51, USP8, USP9X, USPL1, UST, UTP15, UTP18, UTP23, UTP25, UTP3, UVRAG, UVSSA, UXT, VAC14, VAMP1, VAMP4, VAMP7, VAMP8, VANGL2, VAPA, VARS1,
VARS2, VASH1, VASP, VAV1, VAV2, VCF1, VCPIP1, VCPKMT, VDAC1, VDAC2, VEGFB, VEZF1, VEZT, VHL, VIPAS39, VIRMA, VMA12, VMA22, VMAC, VOPP1, VPS11, VPS13A, VPS13B, VPS13C, VPS16,
VPS18, VPS25, VPS26A, VPS26B, VPS26C, VPS28, VPS29, VPS33A, VPS33B, VPS35, VPS35L, VPS36, VPS37A, VPS37B, VPS37C, VPS39, VPS45, VPS4A, VPS4B, VPS50, VPS51, VPS52, VPS72, VPS8, VPS9D1,
VRK2, VRK3, VRTN, VSIG10, VSIR, VSNL1, VTA1, VTI1A, VTI1B, VWA7, VWA8, VWCE, WAC, WARS1, WARS2, WASF1, WASF2, WASHC2C, WASHC3, WASHC5, WASL, WBP1, WBP11, WBP2, WBP4,
WDFY1, WDFY2, WDFY4, WDHD1, WDR1, WDR11, WDR18, WDR24, WDR25, WDR27, WDR3, WDR31, WDR35, WDR37, WDR38, WDR4, WDR43, WDR46, WDR48, WDR5, WDR53, WDR54, WDR55, WDR59, WDR5B,
WDR6, WDR62, WDR74, WDR75, WDR76, WDR82, WDR83, WDR86, WDR87, WDR89, WDR90, WDR93, WDTC1, WFDC3, WHRN, WIPF1, WIPF2, WIPI1, WIZ, WNK1, WNT10A, WNT2B, WNT5B, WNT7B, WRAP53,
WRNIP1, WSB1, WSB2, WTAP, WWOX, WWP1, WWTR1, XBP1, XPO1, XPO4, XPO6, XPO7, XRCC2, XRCC3, XRCC4, XRCC6, XRN1, XRN2, XRRA1, XTBD1, XXYLT1, XYLB, XYLT2, YAP1, YARS1,
YARS2, YBEY, YBX1, YBX2, YES1, YIF1A, YIF1B, YIPF1, YIPF2, YIPF3, YIPF4, YIPF5, YIPF7, YJU2, YJU2B, YKT6, YLPM1, YME1L1, YTHDC1, YTHDC2, YTHDF1, YTHDF2, YTHDF3, YWHAB, YWHAE,
YWHAQ, YWHAZ, YY1, ZAR1L, ZBED3, ZBED4, ZBED5, ZBED6, ZBED8L, ZBTB1, ZBTB11, ZBTB12, ZBTB17, ZBTB18, ZBTB2, ZBTB20, ZBTB22, ZBTB24, ZBTB26, ZBTB34, ZBTB35, ZBTB37, ZBTB4, ZBTB40, ZBTB41,
ZBTB43, ZBTB45, ZBTB47, ZBTB49, ZBTB6, ZBTB7A, ZBTB7B, ZBTB9, ZC2HC1C, ZC3H10, ZC3H11A, ZC3H11D, ZC3H12A, ZC3H12C, ZC3H12D, ZC3H13, ZC3H14, ZC3H15, ZC3H18, ZC3H3, ZC3H4, ZC3H6, ZC3H7A, ZC3H7B, ZC3H8,
ZC3HAV1L, ZC3HC1, ZCCHC17, ZCCHC2, ZCCHC4, ZCCHC7, ZCCHC8, ZCCHC9, ZCWPW1, ZCWPW2, ZDHHC14, ZDHHC16, ZDHHC17, ZDHHC21, ZDHHC3, ZDHHC4, ZDHHC5, ZDHHC6, ZDHHC7, ZEB1, ZFAND1, ZFAND2A, ZFAND3, ZFAND4, ZFAND5,
ZFAND6, ZFAT, ZFHX2, ZFP1, ZFP3, ZFP36L1, ZFP36L2, ZFP62, ZFP69, ZFP69B, ZFP82, ZFP90, ZFP91, ZFP91-CNTF, ZFPL1, ZFPM1, ZFPM2, ZFR, ZFYVE1, ZFYVE19, ZFYVE21, ZFYVE26, ZFYVE27, ZFYVE28, ZFYVE9,
ZGPAT, ZGRF1, ZHX1-C8orf76, ZHX2, ZKSCAN1, ZKSCAN2, ZKSCAN4, ZKSCAN5, ZKSCAN7, ZKSCAN8, ZMAT5, ZMIZ1, ZMPSTE24, ZMYM2, ZMYM3, ZMYM4, ZMYM5, ZMYM6, ZMYND12, ZMYND8, ZNF101, ZNF106, ZNF117, ZNF12, ZNF121,
ZNF133, ZNF134, ZNF14, ZNF143, ZNF146, ZNF148, ZNF16, ZNF160, ZNF165, ZNF169, ZNF174, ZNF177, ZNF18, ZNF180, ZNF181, ZNF189, ZNF197, ZNF2, ZNF200, ZNF202, ZNF207, ZNF211, ZNF212, ZNF213, ZNF215,
ZNF221, ZNF226, ZNF227, ZNF23, ZNF230, ZNF232, ZNF236, ZNF248, ZNF25, ZNF250, ZNF256, ZNF26, ZNF260, ZNF263, ZNF264, ZNF266, ZNF268, ZNF276, ZNF280C, ZNF281, ZNF282, ZNF284, ZNF292, ZNF30, ZNF302,
ZNF316, ZNF317, ZNF319, ZNF32, ZNF322, ZNF324, ZNF324B, ZNF331, ZNF335, ZNF337, ZNF34, ZNF341, ZNF345, ZNF35, ZNF350, ZNF354A, ZNF354B, ZNF365, ZNF367, ZNF37A, ZNF382, ZNF383, ZNF384, ZNF394, ZNF397,
ZNF398, ZNF407, ZNF408, ZNF410, ZNF414, ZNF416, ZNF419, ZNF425, ZNF426, ZNF428, ZNF433, ZNF438, ZNF442, ZNF449, ZNF45, ZNF460, ZNF461, ZNF473, ZNF48, ZNF487, ZNF490, ZNF496, ZNF497, ZNF500, ZNF501,
ZNF503, ZNF507, ZNF510, ZNF511-PRAP1, ZNF512, ZNF513, ZNF514, ZNF516, ZNF517, ZNF518A, ZNF518B, ZNF521, ZNF524, ZNF527, ZNF528, ZNF529, ZNF530, ZNF532, ZNF544, ZNF547, ZNF549, ZNF550, ZNF552, ZNF554, ZNF555,
ZNF557, ZNF559, ZNF561, ZNF562, ZNF563, ZNF566, ZNF567, ZNF569, ZNF570, ZNF572, ZNF576, ZNF580, ZNF581, ZNF584, ZNF585A, ZNF585B, ZNF589, ZNF592, ZNF594, ZNF597, ZNF598, ZNF599, ZNF608, ZNF609, ZNF613,
ZNF615, ZNF619, ZNF620, ZNF621, ZNF622, ZNF623, ZNF624, ZNF625, ZNF625-ZNF20, ZNF627, ZNF628, ZNF629, ZNF639, ZNF644, ZNF646, ZNF649, ZNF652, ZNF653, ZNF655, ZNF668, ZNF671, ZNF672, ZNF678, ZNF684, ZNF687,
ZNF689, ZNF692, ZNF7, ZNF70, ZNF706, ZNF707, ZNF709, ZNF710, ZNF713, ZNF721, ZNF74, ZNF75A, ZNF75D, ZNF76, ZNF763, ZNF764, ZNF766, ZNF768, ZNF77, ZNF770, ZNF771, ZNF772, ZNF774, ZNF775, ZNF778,
ZNF780A, ZNF782, ZNF783, ZNF785, ZNF786, ZNF787, ZNF79, ZNF790, ZNF791, ZNF792, ZNF8, ZNF805, ZNF813, ZNF821, ZNF827, ZNF830, ZNF837, ZNF839, ZNF84, ZNF843, ZNF850, ZNF852, ZNF862, ZNF865, ZNF880,
ZNFX1, ZNHIT1, ZNHIT2, ZNHIT3, ZNRD2, ZNRF3, ZPBP2, ZPR1, ZRANB2, ZRANB3, ZSCAN12, ZSCAN16, ZSCAN2, ZSCAN20, ZSCAN21, ZSCAN22, ZSCAN25, ZSCAN29, ZSCAN30, ZSCAN32, ZSWIM1, ZSWIM3, ZSWIM4, ZSWIM6, ZSWIM7,
ZSWIM8, ZSWIM9, ZW10, ZWILCH, ZWINT, ZYX, ZZEF1, ZZZ3
